Gene list: GOBP_NEGATIVE_REGULATION_OF_CHEMOKINE_PRODUCTION
Species: Mus musculus
Database: MSigDB 2026.2.Mm, GO biological process
Description: negative regulation of chemokine production
Exact source: GO:0032682

Members (30):
Mul1, Erbin, Arg2, Mefv, Oas1c, Cd24a, Oas3, Map2k5, Il6, Oas1h, Oas1e, Suz12, Sigirr, Elane, Oas1a, Klf4, Socs5, Oas1d, Gstp1, Apod, Oas1f, Gstp3, Gstp2, Epha2, C1qtnf3,
F2rl1, Sirpa, Nr1h4, Ticam2, Slc37a4
